# GUSB

Organism: Homo sapiens
Source: Enrichr library huMAP
Set type: proteins that physically interact with the named protein or belong to its complex
Resource: http://proteincomplexes.org/

Genes (10):
EDEM3, FOXRED2, MEGF8, NAGLU, NID1, PCSK6, POFUT4, SGSH, SIAE, UGGT2
